Weill-Marchesani syndrome 2
Homo sapiens, Alliance of Genome Resources disease annotations

A Weill-Marchesani syndrome that has material basis in heterozygous mutation in the FBN1 gene on chromosome 15q21.

Identifier: DOID:0061274
Synonyms: GEMMS; GEMSS Syndrome; Glaucoma, Ectopia, Microspherophakia, Stiff joints, Short stature syndrome; Glaucoma-Lens Ectopia-Microspherophakia-Stiffness-Shortness Syndrome; WEILL-MARCHESANI SYNDROME 2, DOMINANT; Weill Marchesani syndrome, autosomal dominant
Parent terms: is a Weill-Marchesani syndrome; is a autosomal dominant disease; is a glaucoma; is a arthropathy; is a Ectopia Lentis; is a Growth Disorders
Evidence codes: IAGP association of genotype and phenotype

Associated genes (1):
- FBN1 (fibrillin 1): implicated, IAGP
